Puma concolor: curated Gene Ontology annotations
Source: UniProt-GOA
Evidence codes: ISS sequence or structural similarity

extracellular region (cellular component, GO:0005576)
- APOC1 (Apolipoprotein C-I): located in, ISS

mitochondrial inner membrane (cellular component, GO:0005743)
- MT-ND4L (NADH-ubiquinone oxidoreductase chain 4L): located in, ISS
- MT-CYB (Cytochrome b): located in, ISS

respiratory chain complex I (cellular component, GO:0045271)
- MT-ND4L: part of, ISS

NADH dehydrogenase (ubiquinone) activity (molecular function, GO:0008137)
- MT-ND4L: enables, ISS
